Disease: malignant ovarian germ cell neoplasm
Species: Rattus norvegicus
Database: Rat Genome Database disease ontology annotations
Identifier: DOID:2155
Synonyms: malignant germ cell tumor of ovary; malignant ovarian germ cell tumor
Parent terms: is a ovarian germ cell cancer
Child terms with annotated genes: immature teratoma of ovary (2)
Evidence codes: ISO sequence orthology

Genes annotated directly (2):
- Cbl (Cbl proto-oncogene): ISO from ClinVar PMID:16199547
- Fancm (FA complementation group M): ISO from ClinVar PMID:17289582

Further genes annotated to more specific terms (2):
Max, Pik3ca
